Organism: Drosophila melanogaster
Source: Alliance of Genome Resources disease annotations
Evidence codes: IEA electronic annotation

Associated genes (9):
- CG11262 (uncharacterized protein): implicated via orthology, IEA based on OCA2 (Hsa), Oca2 (Mmu)
- CG31495 (uncharacterized protein): implicated via orthology, IEA based on nsfb (Dre)
- CG13801 (uncharacterized protein): implicated via orthology, IEA based on OCA2 (Hsa), Oca2 (Mmu)
- CG31693 (uncharacterized protein): implicated via orthology, IEA based on OCA2 (Hsa), Oca2 (Mmu)
- Slc45-1 (Solute carrier family 45 member 1): implicated via orthology, IEA based on Slc45a2 (Mmu)
- hoe2 (hoepel2): implicated via orthology, IEA based on OCA2 (Hsa), Oca2 (Mmu)
- hoe1 (hoepel1): implicated via orthology, IEA based on OCA2 (Hsa), Oca2 (Mmu)
- HPS1 (Hermansky-Pudlak Syndrome 1): implicated via orthology, IEA based on HPS1 (Hsa)
- comt (comatose): implicated via orthology, IEA based on nsfb (Dre)

Further genes annotated to more specific terms (25):
bchs Blos1 Blos2 Blos3 Blos4 car Ccz1 CG10681 CG1090 CG14562 CG31076 Dysb g gb HPS4 Mitf Muted mv p Pldn Rab27 Rab32 RabGGTa rb Snapin

Disease: oculocutaneous albinism
A syndrome characterized by abnormal pigmentation of the skin, hair and eyes.
Identifier: DOID:0050632
Synonyms: tyrosinase-negative albinism; tyrosinase-positive albinism; yellow mutant albinism
Parent terms: is a autosomal recessive disease; is a syndrome; is a Albinism
Child terms with annotated genes: Tietz syndrome (1); Nonsyndromic Oculocutaneous Albinism (8); Syndromic Oculocutaneous Albinism (23)
